# abnormal interleukin-12 secretion

Organism: Mus musculus
Source: Mouse Genome Informatics, Mammalian Phenotype annotations of single-gene genotypes

anomaly in the production or release of a heterodimeric cytokine that plays a role in innate and adaptive immune responses; it is produced by dendritic cells, macrophages and a variety of other immune cells and plays a role in the stimulation of interferon-gamma production by T-cells and natural killer cells

Genes whose perturbation gives this phenotype (1):
- Birc3 (baculoviral IAP repeat-containing 3): Birc3<tm1Rgk>/Birc3<tm1Rgk> PMID:16382159

Further genes annotated to more specific terms (59):
Aire Apba3 Bcl3 Ccr1 Ccr6 Cd28 Cd300lf Cd36 Cebpb Clec4b1 Clic4 Dmd Dusp4 Flt3 Gadd45b Gpr34 Grn Gstt2 H2-Ab1 Ifng Il15 Il19 Itgax Klra17 Lat2
Map4k1 Marchf1 Marchf2 Mavs Mefv Mex3c Mir21a Mir378b Msr1 Myd88 Nfkbid Nfkbiz Peli1 Pilrb1 Pink1 Ptpn2 Ptpn22 Samsn1 Siglec1 Sirt7 Slc15a4 Spp1 Stat6 Tlr2 Tlr6
Tnfaip8l2 Tnfrsf10b Tnfrsf9 Tnfsf12 Tnip1 Traf6 Trafd1 Trib1 Trpm2

Identifier: MP:0008662
Synonyms: abnormal cytotoxic lymphocyte maturation factor secretion; abnormal IL-12 p70 secretion; abnormal IL-12 secretion; abnormal IL12 secretion; abnormal interleukin-12 p70 secretion; abnormal natural killer cell stimulatory factor secretion
Parent terms: is a abnormal interleukin secretion
Child terms with annotated genes: increased interleukin-12 secretion (29); decreased interleukin-12 secretion (31)
